Disease: congenital stationary night blindness 2A
Species: Danio rerio
Database: Alliance of Genome Resources disease annotations
Description: A congenital stationary night blindness that has material basis in mutation in the CACNA1F gene on chromosome Xp11.23.
Identifier: DOID:0110871
Synonyms: congenital stationary night blindness 2A, X-linked; congenital stationary night blindness, type 2; congenital stationary night blindness type 2A; CSNB2; CSNB2A; CSNB, incomplete, X-linked
Parent terms: is a congenital stationary night blindness; is a X-linked recessive disease
Evidence codes: IEA electronic annotation

Associated genes (2):
- cacna1fb (calcium voltage-gated channel subunit alpha1 Fb): implicated via orthology, IEA based on CACNA1F (Hsa), Cacna1f (Mmu)
- cacna1fa (calcium voltage-gated channel subunit alpha1 Fa): implicated via orthology, IEA based on CACNA1F (Hsa), Cacna1f (Mmu)
